GO term: exit from mitosis
Species: Caenorhabditis elegans
Database: Gene Ontology annotations
Description: The cell cycle transition where a cell leaves M phase and enters a new G1 phase. M phase is the part of the mitotic cell cycle during which mitosis and cytokinesis take place.
Identifier: GO:0010458
Synonyms: exit from mitotic division; mitotic exit
Parent terms: is a mitotic cell cycle phase transition; part of mitotic nuclear division
Aspect: biological process
Evidence codes: IMP mutant phenotype

Genes annotated directly (2):
- mab-10 (NAB transcription cofactor mab-10): involved in, IMP PMID:32223899
- lin-29 (C2H2-type domain-containing protein;Zinc finger transcription factor lin-29): involved in, IMP PMID:32223899
